# Developmental Disabilities (part 3 of 3)

Organism: Homo sapiens
Source: Rat Genome Database disease ontology annotations
Evidence codes: EXP inferred from experiment; IAGP association of genotype and phenotype; ISO sequence orthology

Disorders in which there is a delay in development based on that expected for a given age level or stage of development. These impairments or disabilities originate before age 18, may be expected to continue indefinitely, and constitute a substantial impairment. Biological and nonbiological factors are involved in these disorders. (From American Psychiatric Glossary, 6th ed)

Genes annotated directly, continued:
- PYCR1: IAGP from ClinVar PMID:19648921
- QARS1: IAGP from ClinVar PMID:24656866; IAGP from ClinVar PMID:25741868; IAGP from ClinVar PMID:28492532
- RAB11A (RAB11A, member RAS oncogene family): IAGP from ClinVar PMID:25741868
- RAB39B: IAGP from ClinVar PMID:25741868
- RAB5B (RAB5B, member RAS oncogene family): IAGP from ClinVar PMID:25741868
- RAB5C: IAGP from ClinVar PMID:25741868
- RAC1: IAGP from ClinVar; IAGP from ClinVar PMID:25741868
- RAC3: IAGP from ClinVar PMID:25741868
- RAD21: IAGP from ClinVar; IAGP from ClinVar PMID:25741868
- RAD51: IAGP from ClinVar PMID:25741868
- RAF1: IAGP from ClinVar PMID:17603482
- RAPSN: IAGP from ClinVar PMID:16931511
- RARS1 (arginyl-tRNA synthetase 1): IAGP from ClinVar PMID:24777941
- RECQL4: IAGP from ClinVar PMID:12734318
- RERE: IAGP from ClinVar; IAGP from ClinVar PMID:25741868
- RET (ret proto-oncogene): IAGP from ClinVar PMID:24336963
- RFT1: IAGP from ClinVar PMID:25741868
- RFX3: IAGP from ClinVar PMID:25741868
- RFX7: IAGP from ClinVar PMID:25741868
- RLIM: IAGP from ClinVar PMID:25741868
- RMND1: IAGP from ClinVar PMID:28492532
- RNASEH2A: IAGP from ClinVar PMID:21454563; IAGP from ClinVar PMID:25741868
- RNASEH2B: IAGP from ClinVar PMID:16845400; IAGP from ClinVar PMID:25741868
- RNF43: IAGP from ClinVar PMID:25741868
- RNPC3: IAGP from ClinVar PMID:24480542
- RNU12: IAGP from ClinVar PMID:25741868
- RNU4-2 (RNA, U4 small nuclear 2): IAGP from ClinVar PMID:25741868
- RNU5B-1: IAGP from ClinVar PMID:25741868
- RNU6ATAC: IAGP from ClinVar PMID:25741868
- ROGDI: IAGP from ClinVar PMID:22424600
- RPS6KA3 (ribosomal protein S6 kinase A3): IAGP from ClinVar PMID:11180593; IAGP from ClinVar PMID:16199547; IAGP from ClinVar PMID:16879200; 1 more
- RRAS2: IAGP from ClinVar PMID:25741868
- RSF1: IAGP from ClinVar PMID:25741868
- RSPRY1: IAGP from ClinVar PMID:25741868
- RTN4IP1: IAGP from ClinVar PMID:25741868; IAGP from ClinVar PMID:28492532
- RTTN: IAGP from ClinVar PMID:28492532
- RYR1: IAGP from ClinVar PMID:11575529; IAGP from ClinVar PMID:15731587; IAGP from ClinVar PMID:23558838; 1 more
- RYR2: IAGP from ClinVar PMID:25741868
- RYR3: IAGP from ClinVar; IAGP from ClinVar PMID:10664581
- SACS: IAGP from ClinVar PMID:18465152; IAGP from ClinVar PMID:25741868
- SAMD9: IAGP from ClinVar; IAGP from ClinVar PMID:25741868; IAGP from ClinVar PMID:28492532
- SART3: IAGP from ClinVar PMID:37296101
- SATB1: IAGP from ClinVar PMID:25741868
- SATB2 (SATB homeobox 2): IAGP from ClinVar; IAGP from ClinVar PMID:17377962; IAGP from ClinVar PMID:24884844; 3 more
- SBDS (SBDS ribosome maturation factor): IAGP from ClinVar PMID:12496757
- SCAMP5: IAGP from ClinVar PMID:25741868
- SCN1A (sodium voltage-gated channel alpha subunit 1): IAGP from ClinVar PMID:11940708; IAGP from ClinVar PMID:16199547; IAGP from ClinVar PMID:17054684; 2 more
- SCN1B: IAGP from ClinVar PMID:19710327; IAGP from ClinVar PMID:25741868
- SCN2A (sodium voltage-gated channel alpha subunit 2): IAGP from ClinVar; IAGP from ClinVar PMID:18414213; IAGP from ClinVar PMID:23708187; 4 more
- SCN3A: IAGP from ClinVar PMID:25741868
- SCN5A: IAGP from ClinVar PMID:15840476; IAGP from ClinVar PMID:25741868
- SCN8A: IAGP from ClinVar; IAGP from ClinVar PMID:23708187; IAGP from ClinVar PMID:25725044; 1 more
- SDHA: IAGP from ClinVar PMID:20484225; IAGP from ClinVar PMID:25741868
- SDHB: IAGP from ClinVar PMID:16080530
- SELENON (selenoprotein N): IAGP from ClinVar PMID:12192640; IAGP from ClinVar PMID:17576681; IAGP from ClinVar PMID:25741868
- SEMA3C: IAGP from ClinVar PMID:25741868
- SEMA6B: IAGP from ClinVar PMID:25741868
- SET (SET nuclear proto-oncogene): IAGP from ClinVar PMID:25741868
- SETBP1: IAGP from ClinVar PMID:16199547; IAGP from ClinVar PMID:25741868
- SETD1A: IAGP from ClinVar PMID:25741868
- SETD1B (SET domain containing 1B, histone lysine methyltransferase): IAGP from ClinVar; IAGP from ClinVar PMID:25741868
- SETD2: IAGP from ClinVar; IAGP from ClinVar PMID:25741868
- SETD5 (SET domain containing 5): IAGP from ClinVar; IAGP from ClinVar PMID:24680889; IAGP from ClinVar PMID:25741868; 1 more
- SHANK2: IAGP from ClinVar PMID:25741868
- SHANK3: EXP from CTD PMID:16284256; IAGP from ClinVar; IAGP from ClinVar PMID:23758743; 2 more
- SHOX: IAGP from ClinVar PMID:21681106
- SIK1: IAGP from ClinVar PMID:25741868
- SIN3A: IAGP from ClinVar; IAGP from ClinVar PMID:25741868
- SKI: IAGP from ClinVar PMID:19114989; IAGP from ClinVar PMID:28492532
- SKIC3: IAGP from ClinVar PMID:20176027
- SLC12A3: IAGP from ClinVar PMID:12112667
- SLC12A5: IAGP from ClinVar PMID:25741868
- SLC13A5: IAGP from ClinVar PMID:25741868
- SLC16A2: IAGP from ClinVar PMID:25741868; IAGP from ClinVar PMID:28492532
- SLC17A5: IAGP from ClinVar; IAGP from ClinVar PMID:24767253
- SLC18A2: IAGP from ClinVar PMID:25741868
- SLC19A3: IAGP from ClinVar PMID:23423671; IAGP from ClinVar PMID:25741868
- SLC1A4: IAGP from ClinVar; IAGP from ClinVar PMID:25741868
- SLC25A10: IAGP from ClinVar PMID:25741868
- SLC25A13: IAGP from ClinVar PMID:11153906
- SLC25A4: IAGP from ClinVar PMID:25741868
- SLC25A46: IAGP from ClinVar PMID:25741868
- SLC26A4: IAGP from ClinVar PMID:10700480; IAGP from ClinVar PMID:11317356
- SLC29A3: IAGP from ClinVar PMID:18940313
- SLC2A1: EXP from CTD PMID:10980529; IAGP from ClinVar; IAGP from ClinVar PMID:10980529; 4 more
- SLC30A9: IAGP from ClinVar; IAGP from ClinVar PMID:25741868
- SLC33A1: EXP from CTD PMID:22243965
- SLC35A2: IAGP from ClinVar; IAGP from ClinVar PMID:25741868
- SLC39A8: IAGP from ClinVar PMID:25741868
- SLC4A4: EXP from CTD PMID:18614622
- SLC52A3: IAGP from ClinVar; IAGP from ClinVar PMID:21512156
- SLC5A6: IAGP from ClinVar PMID:25741868
- SLC6A1: IAGP from ClinVar; IAGP from ClinVar PMID:25363768; IAGP from ClinVar PMID:25741868; 1 more
- SLC6A8: EXP from CTD PMID:11326334; IAGP from ClinVar PMID:16199547; IAGP from ClinVar PMID:16738945; 1 more
- SLC9A6: IAGP from ClinVar PMID:25741868
- SLC9A7: IAGP from ClinVar PMID:25741868
- SLITRK6: IAGP from ClinVar PMID:25741897
- SMAD3 (SMAD family member 3): IAGP from ClinVar PMID:25741868
- SMARCA2 (SWI/SNF related BAF chromatin remodeling complex subunit ATPase 2): IAGP from ClinVar PMID:22366787
- SMARCA4 (SWI/SNF related BAF chromatin remodeling complex subunit ATPase 4): IAGP from ClinVar; IAGP from ClinVar PMID:25741868; IAGP from ClinVar PMID:28492532
- SMARCAL1: IAGP from ClinVar PMID:25741868
- SMARCB1: IAGP from ClinVar; IAGP from ClinVar PMID:23906836; IAGP from ClinVar PMID:25741868
- SMARCC2 (SWI/SNF related BAF chromatin remodeling complex subunit C2): IAGP from ClinVar; IAGP from ClinVar PMID:25741868
- SMARCD1: IAGP from ClinVar PMID:25741868
- SMARCE1: IAGP from ClinVar PMID:23929686
- SMC1A (structural maintenance of chromosomes 1A): IAGP from ClinVar; IAGP from ClinVar PMID:17273969; IAGP from ClinVar PMID:20635401; 2 more
- SMC3: IAGP from ClinVar PMID:20301283; IAGP from ClinVar PMID:25741868
- SMPD1: IAGP from ClinVar PMID:28492532
- SMS: IAGP from ClinVar PMID:25741868
- SNAP25: IAGP from ClinVar PMID:25741868
- SNX14: IAGP from ClinVar PMID:25439728
- SON (SON DNA and RNA binding protein): IAGP from ClinVar; IAGP from ClinVar PMID:25741868
- SOS1: IAGP from ClinVar; IAGP from ClinVar PMID:17143282; IAGP from ClinVar PMID:17143285; 2 more
- SOX11: IAGP from ClinVar PMID:25741868
- SOX4: IAGP from ClinVar; IAGP from ClinVar PMID:25741868
- SOX5: IAGP from ClinVar; IAGP from ClinVar PMID:25741868
- SOX6: IAGP from ClinVar PMID:25741868
- SOX9: IAGP from ClinVar PMID:12783851; IAGP from ClinVar PMID:25741868
- SP9: IAGP from ClinVar PMID:25741868
- SPART: IAGP from ClinVar PMID:18413476
- SPEN: IAGP from ClinVar PMID:25741868
- SPG11: IAGP from ClinVar PMID:19105190; IAGP from ClinVar PMID:25741868
- SPINK5: IAGP from ClinVar PMID:25741868
- SPOP: IAGP from ClinVar PMID:25741868
- SPRED1: IAGP from ClinVar PMID:25741868; IAGP from ClinVar PMID:28492532
- SPTAN1: IAGP from ClinVar PMID:25741868; IAGP from ClinVar PMID:28492532
- SPTBN1: IAGP from ClinVar PMID:25741868
- SPTBN4: IAGP from ClinVar; IAGP from ClinVar PMID:25741868; IAGP from ClinVar PMID:28540413
- SQSTM1: IAGP from ClinVar PMID:25741868
- SRCAP: IAGP from ClinVar PMID:23621943
- ST3GAL5: IAGP from ClinVar PMID:25741868
- STAG1 (STAG1 cohesin complex component): IAGP from ClinVar; IAGP from ClinVar PMID:25741868; IAGP from ClinVar PMID:25741896
- STAG2: IAGP from ClinVar; IAGP from ClinVar PMID:25741868; IAGP from ClinVar PMID:28492532
- STAMBP: EXP from CTD PMID:23542699
- STARD9: IAGP from ClinVar; IAGP from ClinVar PMID:25741868
- STEEP1: IAGP from ClinVar PMID:25741868
- STING1: IAGP from ClinVar PMID:25741868
- STT3A: IAGP from ClinVar PMID:25741868
- STX1B: IAGP from ClinVar PMID:25362483; IAGP from ClinVar PMID:25741868
- STXBP1: IAGP from ClinVar; IAGP from ClinVar PMID:18414213; IAGP from ClinVar PMID:19557857; 3 more
- SUCLA2: IAGP from ClinVar; IAGP from ClinVar PMID:25741868
- SUCLG1: IAGP from ClinVar PMID:25741868
- SUMF1: IAGP from ClinVar PMID:25741868
- SURF1: IAGP from ClinVar PMID:25741868; IAGP from ClinVar PMID:28492532
- SYN1: IAGP from ClinVar; IAGP from ClinVar PMID:25741868; IAGP from ClinVar PMID:28492532
- SYP: IAGP from ClinVar PMID:25741868
- SYT1: IAGP from ClinVar; IAGP from ClinVar PMID:25741868
- SYT2 (synaptotagmin 2): IAGP from ClinVar PMID:25192047
- SZT2: IAGP from ClinVar PMID:25741868
- TAF1: IAGP from ClinVar; IAGP from ClinVar PMID:25741868
- TAFAZZIN: IAGP from ClinVar PMID:25741868
- TANC2: IAGP from ClinVar; IAGP from ClinVar PMID:25741868; IAGP from ClinVar PMID:31616000
- TANGO2: IAGP from ClinVar PMID:25741868; IAGP from ClinVar PMID:26805781; IAGP from ClinVar PMID:32581362
- TAOK1: IAGP from ClinVar PMID:25741868
- TBC1D24 (TBC1 domain family member 24): IAGP from ClinVar PMID:23526554; IAGP from ClinVar PMID:25741868; IAGP from ClinVar PMID:32581362
- TBCD: EXP from CTD PMID:27666370; IAGP from ClinVar; IAGP from ClinVar PMID:25741868
- TBCK: IAGP from ClinVar PMID:16199547; IAGP from ClinVar PMID:25741868
- TBL1X (transducin beta like 1 X-linked): IAGP from ClinVar PMID:22050706
- TBL1XR1: IAGP from ClinVar PMID:26769062
- TBR1: IAGP from ClinVar; IAGP from ClinVar PMID:25741868
- TBX1: IAGP from ClinVar; IAGP from ClinVar PMID:16199547
- TBX3: IAGP from ClinVar PMID:25741868
- TCF12: IAGP from ClinVar; IAGP from ClinVar PMID:25741868; IAGP from ClinVar PMID:36937954
- TCF20 (transcription factor 20): IAGP from ClinVar; IAGP from ClinVar PMID:25741868
- TCF4 (transcription factor 4): IAGP from ClinVar; IAGP from ClinVar PMID:12848929; IAGP from ClinVar PMID:16199547; 4 more
- TCTN1: IAGP from ClinVar PMID:25741868
- TCTN3: IAGP from ClinVar PMID:25741868
- TECPR2: IAGP from ClinVar PMID:25741868
- TERT: IAGP from ClinVar PMID:21483807
- TGFBR2: IAGP from ClinVar PMID:16928994; IAGP from ClinVar PMID:18781618; IAGP from ClinVar PMID:25741868
- TH: IAGP from ClinVar PMID:20056467
- THG1L: IAGP from ClinVar PMID:25741868
- THOC6: IAGP from ClinVar PMID:18414213; IAGP from ClinVar PMID:25741868
- THRB: IAGP from ClinVar PMID:25741868
- TKFC: IAGP from ClinVar PMID:25741868
- TLK2: IAGP from ClinVar; IAGP from ClinVar PMID:25741868; IAGP from ClinVar PMID:29861108
- TLR9 (toll like receptor 9): IAGP from ClinVar PMID:32641753
- TMCO1: IAGP from ClinVar PMID:25741868
- TMEM161B (transmembrane protein 161B): IAGP from ClinVar PMID:36669111
- TMEM208: IAGP from ClinVar PMID:25741868
- TMEM67: IAGP from ClinVar PMID:19466712; IAGP from ClinVar PMID:20232449
- TMEM87B: IAGP from ClinVar PMID:25741868
- TMPRSS3: IAGP from ClinVar PMID:11907649
- TMPRSS9: IAGP from ClinVar PMID:25741868
- TNRC6B: IAGP from ClinVar; IAGP from ClinVar PMID:25741868
- TOGARAM1: IAGP from ClinVar PMID:32453716
- TOP2B: IAGP from ClinVar PMID:28492532
- TP53RK: IAGP from ClinVar PMID:25741868
- TP63: IAGP from ClinVar PMID:10535733
- TPP1: IAGP from ClinVar PMID:18283468
- TRA2B: IAGP from ClinVar PMID:25741868
- TRAF7: IAGP from ClinVar PMID:25741868
- TRAPPC9: IAGP from ClinVar PMID:25741868
- TRIO: IAGP from ClinVar; IAGP from ClinVar PMID:10652265; IAGP from ClinVar PMID:25741868; 1 more
- TRIP12: IAGP from ClinVar PMID:25741868
- TRIT1: IAGP from ClinVar PMID:25741868
- TRMT1: IAGP from ClinVar PMID:25741868
- TRMU: IAGP from ClinVar PMID:19732863
- TRPC5: IAGP from ClinVar PMID:25741868
- TRPM3: IAGP from ClinVar; IAGP from ClinVar PMID:25741868
- TRPM4: IAGP from ClinVar PMID:21887725
- TRPS1: IAGP from ClinVar PMID:11112658
- TRRAP: IAGP from ClinVar; IAGP from ClinVar PMID:25741868; IAGP from ClinVar PMID:25741898; 1 more
- TSC2: IAGP from ClinVar PMID:17576681; IAGP from ClinVar PMID:18792920; IAGP from ClinVar PMID:23514105; 1 more
- TSEN15: IAGP from ClinVar PMID:25741868
- TSPEAR: IAGP from ClinVar PMID:24033266
- TTC19: IAGP from ClinVar PMID:25741868
- TUBA1A (tubulin alpha 1a): IAGP from ClinVar PMID:18414213; IAGP from ClinVar PMID:23361065; IAGP from ClinVar PMID:25741868; 1 more
- TUBA1B: IAGP from ClinVar PMID:25741868
- TUBB: IAGP from ClinVar PMID:25741868
- TUBB2A: IAGP from ClinVar PMID:25741868
- TUBB2B: IAGP from ClinVar; IAGP from ClinVar PMID:18414213; IAGP from ClinVar PMID:22591407; 1 more
- TUBB3: IAGP from ClinVar PMID:18414213; IAGP from ClinVar PMID:25741868
- TUBB4A: IAGP from ClinVar PMID:24526230; IAGP from ClinVar PMID:24785942
- TUBB4B: IAGP from ClinVar PMID:25741868
- TUBG1: IAGP from ClinVar PMID:25741868
- TUSC3: IAGP from ClinVar PMID:25741868
- TWNK: IAGP from ClinVar PMID:25741868
- UBA2: IAGP from ClinVar PMID:25741868
- UBE2I: IAGP from ClinVar PMID:25741868
- UBE3B: IAGP from ClinVar PMID:25741868
- UBR5: IAGP from ClinVar PMID:25741868
- UGP2: IAGP from ClinVar PMID:25741868
- UMPS: IAGP from ClinVar PMID:25741868
- UNC45A: IAGP from ClinVar PMID:25741868
- UNC80: IAGP from ClinVar; IAGP from ClinVar PMID:25741868
- UNC93B1: IAGP from ClinVar PMID:38780621
- UPB1: IAGP from ClinVar; IAGP from ClinVar PMID:28492532
- UPF1: IAGP from ClinVar PMID:25741868
- UPF3B: IAGP from ClinVar PMID:16199547
- USH1C (USH1 protein network component harmonin): IAGP from ClinVar PMID:10973247
- USH2A: IAGP from ClinVar PMID:10729113; IAGP from ClinVar PMID:17085681
- USP9X: IAGP from ClinVar; IAGP from ClinVar PMID:24607389; IAGP from ClinVar PMID:25741868; 1 more
- VAC14: IAGP from ClinVar PMID:25741868
- VARS2: IAGP from ClinVar PMID:12345; IAGP from ClinVar PMID:25741868
- VCP: IAGP from ClinVar PMID:25741868
- VHL: IAGP from ClinVar PMID:10878807
- VLDLR: IAGP from ClinVar; IAGP from ClinVar PMID:25741868
- VPS13B (vacuolar protein sorting 13 homolog B): IAGP from ClinVar; IAGP from ClinVar PMID:12730828; IAGP from ClinVar PMID:15141358; 2 more
- VPS13D: IAGP from ClinVar PMID:24776741
- VPS4A: IAGP from ClinVar PMID:25741868
- VWA8: IAGP from ClinVar PMID:34660594
- WAC: IAGP from ClinVar; IAGP from ClinVar PMID:23033978; IAGP from ClinVar PMID:25741868
- WARS1 (tryptophanyl-tRNA synthetase 1): IAGP from ClinVar PMID:36937954
- WDFY3: IAGP from ClinVar PMID:25741868
- WDFY4: EXP from CTD PMID:30559488
- WDR19: IAGP from ClinVar PMID:23683095
- WDR20 (WD repeat domain 20): IAGP from ClinVar PMID:25741868
- WDR37 (WD repeat domain 37): IAGP from ClinVar PMID:25741868
- WDR44: IAGP from ClinVar PMID:25741868
- WDR45: IAGP from ClinVar; IAGP from ClinVar PMID:23176820; IAGP from ClinVar PMID:25741886
- WDR62: IAGP from ClinVar PMID:18414213; IAGP from ClinVar PMID:25741868; IAGP from ClinVar PMID:28492532
- WFS1: IAGP from ClinVar PMID:22662265; IAGP from ClinVar PMID:28492532
- WWC3: IAGP from ClinVar PMID:25741868
- WWOX: IAGP from ClinVar PMID:16199547; IAGP from ClinVar PMID:25741868; IAGP from ClinVar PMID:36937954
- XIAP: IAGP from ClinVar PMID:19398375
- XRCC4: IAGP from ClinVar PMID:25741868
- YARS1: IAGP from ClinVar PMID:25741868; IAGP from ClinVar PMID:27633801
- YWHAE: IAGP from ClinVar PMID:25741868
- ZBTB10: IAGP from ClinVar PMID:25741868
- ZBTB18 (zinc finger and BTB domain containing 18): IAGP from ClinVar; IAGP from ClinVar PMID:25741868; IAGP from ClinVar PMID:27598823; 1 more
- ZC4H2: IAGP from ClinVar PMID:25741868
- ZDHHC15: IAGP from ClinVar PMID:25741868
- ZEB2: IAGP from ClinVar PMID:15121779; IAGP from ClinVar PMID:19006215; IAGP from ClinVar PMID:25741868
- ZFHX3: IAGP from ClinVar PMID:25741868
- ZIC2 (Zic family zinc finger 2): IAGP from ClinVar PMID:11285244
- ZMIZ1: IAGP from ClinVar PMID:25741868; IAGP from ClinVar PMID:30639322
- ZMYM2: IAGP from ClinVar PMID:25741868; IAGP from ClinVar PMID:28191889
- ZMYM3: IAGP from ClinVar PMID:24721225
- ZMYND11: IAGP from ClinVar PMID:22542183; IAGP from ClinVar PMID:25217958; IAGP from ClinVar PMID:25741868
- ZNF142: IAGP from ClinVar PMID:25741868; IAGP from ClinVar PMID:31036918
- ZNF292: IAGP from ClinVar; IAGP from ClinVar PMID:25741868
- ZNF41: IAGP from ClinVar PMID:25741868
- ZNF532: IAGP from ClinVar PMID:25741868
- ZNF536: IAGP from ClinVar PMID:25741868
- ZNF592: IAGP from ClinVar PMID:25741868
- ZNF699 (zinc finger protein 699): IAGP from ClinVar PMID:25741868
- ZNF778: IAGP from ClinVar PMID:25741868
- ZSWIM6: IAGP from ClinVar PMID:25741868; IAGP from ClinVar PMID:28492532

Genes annotated directly: IAGP from ClinVar (134):
DPH1, INTU, VARS1, CUX1, PTPRT, CNTN2, PIP5K1C, OTUD7A, MATN4, PCLO, GTPBP3, PHF6, CHCHD4, NRP2, NOTCH1, BAZ2B, MED23, PTPN4, RBPJ, MSL2, CRYM, FOXP4, PAX5, UBR7, PCNT,
LRPPRC, RANBP2, CDH4, FHIP2A, ADGRV1, EIF4A2, LINGO1, MYO9A, PHF8, HIVEP2, SNRNP70, TRMT10C, AAR2, SIM2, NEMF, PRKCE, FMR1, NR2F1, ANK3, GRN, JARID2, PQBP1, HTR2C, RUBCN, TMEM63B,
ATP2B2, DLGAP2, MBD5, DOCK3, WNT7A, ASPM, CDON, IKZF1, ARFGEF2, CD46, FITM2, SIM1, KPNA4, PUM1, YY1, TOMM7, SPAST, PAPSS1, ADCY2, NPR2, AKT3, COL27A1, TGDS, FAT3, TTI2,
BFSP2, BORCS5, IFT140, IARS1, DSE, ZNF711, UNC13B, GNAI1, EIF5A, LAS1L, BASP1, COG4, ZNF865, EPS8, CACNA1I, PELP1, SCAPER, SMARCA5, IGDCC4, CYB5R3, LRP1B, CA8, SENP7, INTS1, MYO3A,
JADE2, RPS6KC1, DDX5, SNRNP200, GYS2, ZBTB20, AGTPBP1, GPD1, BMP2, DHFR, KCNK3, UBN2, NCOR1, EIF2S3, SCYL1, NR2F2, USP7, RPL10, NFE2L1, PDE10A, DHX9, PIK3AP1, NKAP, HERC2, CHD1,
ELAVL2, ZIC1, PLXNB3, SYNGAP1, NAA30, PIBF1, STAT1, ATP1B1, GPR85

Further genes annotated to more specific terms (80):
- COASY (Coenzyme A synthase)
- IKZF2 (IKAROS family zinc finger 2)
- GOLGA2 (golgin A2)
- DPH5 (diphthamide biosynthesis 5)
- OXR1 (oxidation resistance 1)
- ADH5 (alcohol dehydrogenase 5 (class III), chi polypeptide)
- EXOC2 (exocyst complex component 2)
- STAT2 (signal transducer and activator of transcription 2)
- PRAF2 (PRA1 domain family member 2)
- CACNA2D2 (calcium voltage-gated channel auxiliary subunit alpha2delta 2)
- C18orf32 (chromosome 18 open reading frame 32)
- EEF2 (eukaryotic translation elongation factor 2)
- AL807761.4
- ANO3 (anoctamin 3)
- MASP1 (MBL associated serine protease 1)
- FLVCR1 (FLVCR choline and heme transporter 1)
- DICER1 (dicer 1, ribonuclease III)
- ERCC2 (ERCC excision repair 2, TFIIH core complex helicase subunit)
- AGRN (agrin)
- UBE4A (ubiquitination factor E4A)
- ADGRL1 (adhesion G protein-coupled receptor L1)
- FZD3 (frizzled class receptor 3)
- BRF1 (BRF1 general transcription factor IIIB subunit)
- FARSB (phenylalanyl-tRNA synthetase subunit beta)
- COPB2 (coat protein complex I subunit beta 2)
- CTBP1 (C-terminal binding protein 1)
- TUBGCP2 (tubulin gamma complex component 2)
- COLEC10 (collectin subfamily member 10)
- RPS23 (ribosomal protein S23)
- LRRK1 (leucine rich repeat kinase 1)
- KCNA4 (potassium voltage-gated channel subfamily A member 4)
- PRDM13 (PR/SET domain 13)
- ZNF462 (zinc finger protein 462)
- INTS8 (integrator complex subunit 8)
- SLF2 (SMC5/6 complex localization factor 2)
- NEUROG1 (neurogenin 1)
- SPAG1 (sperm associated antigen 1)
- IRAK1BP1 (interleukin 1 receptor associated kinase 1 binding protein 1)
- MANF (mesencephalic astrocyte derived neurotrophic factor)
- KIF21A (kinesin family member 21A)
- SYNE1 (spectrin repeat containing nuclear envelope protein 1)
- NUSAP1 (nucleolar and spindle associated protein 1)
- EXOSC3 (exosome component 3)
- FGFR1 (fibroblast growth factor receptor 1)
- PI4KA (phosphatidylinositol 4-kinase alpha)
- TRNT1 (tRNA nucleotidyl transferase 1)
- USP18 (ubiquitin specific peptidase 18)
- SPTBN2 (spectrin beta, non-erythrocytic 2)
- KNSTRN (kinetochore localized astrin (SPAG5) binding protein)
- LRRC32 (leucine rich repeat containing 32)
- TMLHE (trimethyllysine hydroxylase, epsilon)
- HSD17B4 (hydroxysteroid 17-beta dehydrogenase 4)
- TET3 (tet methylcytosine dioxygenase 3)
- CLCN7 (Cl-/H+ antiporter 7)
- TKT (transketolase)
- TSEN2 (tRNA splicing endonuclease subunit 2)
- COLEC11 (collectin subfamily member 11)
- ARPC4 (actin related protein 2/3 complex subunit 4)
- GSX2 (GS homeobox 2)
- IL12RB2 (interleukin 12 receptor subunit beta 2)
- ZNF148 (zinc finger protein 148)
- NUBPL (NUBP iron-sulfur cluster assembly factor, mitochondrial)
- RALA (RAS like proto-oncogene A)
- PAM16 (presequence translocase associated motor 16)
- NFE2L2 (NFE2 like bZIP transcription factor 2)
- FTO (FTO alpha-ketoglutarate dependent dioxygenase)
- KCTD3 (potassium channel tetramerization domain containing 3)
- QRICH1 (glutamine rich 1)
- HEATR5B (HEAT repeat containing 5B)
- OSM (oncostatin M)
- ADAMTSL2 (ADAMTS like 2)
- CDK5 (cyclin dependent kinase 5)
- CARS1 (cysteinyl-tRNA synthetase 1)
- MED11 (mediator complex subunit 11)
- SEPHS1 (selenophosphate synthetase 1)
- KCNJ6 (potassium inwardly rectifying channel subfamily J member 6)
- WLS (Wnt ligand secretion mediator)
- SH3PXD2B (SH3 and PX domains 2B)
- TSEN54 (tRNA splicing endonuclease subunit 54)
- FARSA (phenylalanyl-tRNA synthetase subunit alpha)

Identifier: DOID:9008086
Synonyms: Child Development Deviation; Child Development Deviations; Child Development Disorder; Child Development Disorders; Child Development Disorders, Specific; Developmental Delay
Parent terms: is a Neurodevelopmental Disorders
Child terms with annotated genes: AGAT deficiency (1); Ogden syndrome (1); succinic semialdehyde dehydrogenase deficiency (1); 3MC syndrome 3 (3); periventricular nodular heterotopia 7 (1); Arboleda-Tham syndrome (3); cerebellar hypoplasia (80); brachycephaly, trichomegaly, and developmental delay (1); developmental delay, hypotonia, and impaired language (1); early-onset epilepsy 2 (1); Zaki syndrome (1); diphthamide deficiency syndrome (4); cerebellar atrophy, developmental delay, and seizures (1); cerebellar atrophy with seizures and variable developmental delay (2); immunodeficiency, developmental delay, and hypohomocysteinemia (1); ICHAD syndrome (1); sideroblastic anemia with B-cell immunodeficiency, periodic fevers, and developmental delay (1); microcephaly, seizures, and developmental delay (2); Bainbridge-Ropers syndrome (1); cerebellofaciodental syndrome (1); AMED syndrome (1); congenital limbs-face contractures-hypotonia-developmental delay syndrome (2); osteosclerotic metaphyseal dysplasia (1); DeSanto-Shinawi syndrome (1); hypotonia, ataxia, and delayed development syndrome (1); complex cortical dysplasia with other brain malformations 15 (1); Siddiqi syndrome (1); Pierpont syndrome (1); hypermethioninemia due to adenosine kinase deficiency (1); Oliver-McFarlane syndrome (1); Cohen syndrome (2); Frank-Ter Haar syndrome (1); Bosch-Boonstra-Schaaf optic atrophy syndrome (1); congenital heart defects, dysmorphic facial features, and intellectual developmental disorder (1); spondylometaphyseal dysplasia Megarbane-Dagher-Melike type (1); KINSSHIP syndrome (1); DEVELOPMENTAL DELAY WITH DYSMORPHIC FACIES AND DENTAL ANOMALIES (1); DEVELOPMENTAL DELAY, IMPAIRED SPEECH, AND BEHAVIORAL ABNORMALITIES (2); Cleft Palate, Proliferative Retinopathy, and Developmental Delay (1); Nizon-Isidor Syndrome (1); Roifman-Chitayat Syndrome (2); DEVELOPMENTAL DELAY, INTELLECTUAL DISABILITY, OBESITY, AND DYSMORPHIC FEATURES (2); Turnpenny-Fry Syndrome (1); DEVELOPMENTAL DELAY, IMPAIRED GROWTH, DYSMORPHIC FACIES, AND AXONAL NEUROPATHY (2); Arthrogryposis, Cleft Palate, Craniosynostosis, and Impaired Intellectual Development (1); Osteoporosis, Childhood- or Juvenile-Onset, with Developmental Delay (1); TRIOKINASE AND FMN CYCLASE DEFICIENCY SYNDROME (1); Rajab Interstitial Lung Disease with Brain Calcifications (3); Pseudo-TORCH Syndrome (3); Developmental Delay with Hypotonia, Myopathy, and Brain Abnormalities (1); Lamb-Shaffer Syndrome (1); Microcephaly, Cataracts, Impaired Intellectual Development, and Dystonia with Abnormal Striatum (1); Growth Retardation, Developmental Delay, Coarse Facies, and Early Death (1); LEUKOENCEPHALOPATHY, DEVELOPMENTAL DELAY, AND EPISODIC NEUROLOGIC REGRESSION SYNDROME (1); Li-Campeau Syndrome (1); Glycosylphosphatidylinositol Biosynthesis Defect 25 (1); KOHLSCHUTTER-TONZ SYNDROME-LIKE (1); CEREBELLAR DYSFUNCTION, IMPAIRED INTELLECTUAL DEVELOPMENT, AND HYPOGONADOTROPIC HYPOGONADISM (1); Faundes-Banka Syndrome (1); DEVELOPMENTAL DELAY, HYPOTONIA, MUSCULOSKELETAL DEFECTS, AND BEHAVIORAL ABNORMALITIES (1)
